potassium ion binding
Escherichia coli K-12, Gene Ontology annotations

Binding to a potassium ion (K+).

Identifier: GO:0030955
Synonyms: K ion binding
Parent terms: is a alkali metal ion binding
Aspect: molecular function
Evidence codes: IBA biological aspect of ancestor; IDA direct assay; IEA electronic annotation; IMP mutant phenotype; ISS sequence or structural similarity

Genes annotated directly (13):
- kbp (K(+) binding protein): enables, IDA PMID:27112601; IBA
- kdpA (K(+) transporting P-type ATPase subunit KdpA): enables, IEA
- metK (methionine adenosyltransferase): enables, IDA PMID:6251075; IMP PMID:7629147
- mnmE (5-carboxymethylaminomethyluridine-tRNA synthase GTPase subunit): enables, IDA PMID:16763562
- pflA (pyruvate formate-lyase activating enzyme): enables, IDA PMID:28768413
- pykA (pyruvate kinase 2): enables, IEA
- pykF (pyruvate kinase 1): enables, IEA
- tcdA (tRNA threonylcarbamoyladenosine dehydratase): enables, IDA PMID:25897750
- tnaA (tryptophanase): enables, IDA PMID:16790938
- trkG (Na(+)-dependent K(+) transporter TrkG): enables, ISS
- trkH (K(+) transporter TrkH): enables, ISS
- udp (uridine phosphorylase): enables, IDA PMID:15003451
- ygdG (flap endonuclease): enables, IDA PMID:23821668; IEA
